Usher syndrome type 1C
Homo sapiens, Alliance of Genome Resources disease annotations

An Usher syndrome type 1 that has material basis in homozygous or compound heterozygous mutation in the USH1C gene on chromosome 11p15.

Identifier: DOID:0110830
Synonyms: USH1C; Usher syndrome, Acadian variety; Usher syndrome type I Acadian variety; Usher syndrome type IC
Parent terms: is a Usher syndrome type 1
Evidence codes: IAGP association of genotype and phenotype; IEA electronic annotation

Associated genes (1):
- USH1C (USH1 protein network component harmonin): implicated, IAGP PMID:10973247; IAGP | implicated via orthology, IEA based on Ush1c (Mmu)
